Organism: Caenorhabditis elegans
Source: Gene Ontology annotations
Aspect: molecular function
Evidence codes: IBA biological aspect of ancestor; IEA electronic annotation; ISS sequence or structural similarity

Genes annotated directly (1):
- lpin-1 (LNS2/PITP domain-containing protein): enables, IEA; IBA; ISS PMID:19494125

Genes annotated directly: enables, IBA (4):
- plpp-1.2
- plpr-1
- plpp-1.1
- plpp-1.3

GO term: phosphatidate phosphatase activity
Catalysis of the reaction: a 1,2-diacylglycerol 3-phosphate + H2O = a 1,2-diacyl-sn-glycerol + phosphate.
Identifier: GO:0008195
Synonyms: phosphatidate phosphohydrolase activity
Parent terms: is a lipid phosphatase activity
